Disease: congenital disorder of glycosylation type IIw
Species: Danio rerio
Database: Alliance of Genome Resources disease annotations
Description: A congenital disorder of glycosylation type II that is characterized by liver dysfunction, coagulation deficiencies, and profound abnormalities in N-glycosylation of serum specific proteins and that has material basis in heterozygous mutation in the G6PT1 gene (SLC37A4), which encodes glucose-6-phosphate translocase, on chromosome 11q23.
Identifier: DOID:0051051
Synonyms: CDG2W
Parent terms: is a congenital disorder of glycosylation type II; is a autosomal dominant disease
Evidence codes: IEA electronic annotation

Associated genes (2):
- slc37a4a (solute carrier family 37 member 4a): implicated via orthology, IEA based on SLC37A4 (Hsa)
- slc37a4b (solute carrier family 37 member 4b): implicated via orthology, IEA based on SLC37A4 (Hsa)
